Kinase: ADCK2 (aarF domain containing kinase 2)
Organism: Homo sapiens
Source: KEA3, HIPPIE library
Content: binding partners from HIPPIE

Interacting proteins (24):
- ADCK1 (aarF domain containing kinase 1)
- ADCK2 (aarF domain containing kinase 2)
- ARF1 (ARF GTPase 1)
- C1QBP (complement C1q binding protein)
- CLPB (ClpB family mitochondrial disaggregase)
- COQ8A (coenzyme Q8A)
- GPI (glucose-6-phosphate isomerase)
- IL17RC (interleukin 17 receptor C)
- IMMT (inner membrane mitochondrial protein)
- KCNA5 (potassium voltage-gated channel subfamily A member 5)
- LRRC8B (leucine rich repeat containing 8 VRAC subunit B)
- MLYCD (malonyl-CoA decarboxylase)
- MRPL22 (mitochondrial ribosomal protein L22)
- NMUR2 (neuromedin U receptor 2)
- NRDC (nardilysin convertase)
- PDK2 (pyruvate dehydrogenase kinase 2)
- PMPCB (peptidase, mitochondrial processing subunit beta)
- SLC25A5 (solute carrier family 25 member 5)
- SLC4A8 (solute carrier family 4 member 8)
- SLC9D1 (solute carrier family 9 member D1)
- STOML2 (stomatin like 2)
- TOMM5 (translocase of outer mitochondrial membrane 5)
- YWHAQ (tyrosine 3-monooxygenase/tryptophan 5-monooxygenase activation protein theta)
- ZNRF4 (zinc and ring finger 4)
